GO term: dopamine biosynthetic process
Species: Xenopus tropicalis
Database: Gene Ontology annotations
Description: The chemical reactions and pathways resulting in the formation of dopamine, a catecholamine neurotransmitter and a metabolic precursor of noradrenaline and adrenaline.
Identifier: GO:0042416
Synonyms: dopamine anabolism; dopamine biosynthesis; dopamine formation; dopamine synthesis
Parent terms: is a dopamine metabolic process; is a catecholamine biosynthetic process
Child terms with annotated genes: dopamine biosynthetic process from tyrosine (2)
Aspect: biological process
Evidence codes: IEA electronic annotation

Genes annotated directly (1):
- th (tyrosine hydroxylase): acts upstream of or within, IEA

Further genes annotated to more specific terms (2):
th2, fbxw8
